leiomyosarcoma cell
Homo sapiens, Harmonizome dataset TISSUES Curated Tissue Protein Expression Evidence Scores

A malignant tumor cell of smooth muscle origin. Smooth muscle is the major structural component of most hollow internal organs and the walls of blood vessels. Can occur almost anywhere in the body but is most frequent in the uterus and gastrointestinal tract. Complete surgical excision, if possible, is the treatment of choice. (BRENDA Tissue and Enzyme Source Ontology, BTO_0001631)

Set type: tissue
Association: protein-tissue associations by integrating evidence from manual literature curation
Measurement: association by literature curation

Genes (22):
- ATAD3B (ATPase family AAA domain containing 3B)
- ATP6V1G2 (ATPase H+ transporting V1 subunit G2)
- CD47 (CD47 molecule)
- CNOT1 (CCR4-NOT transcription complex subunit 1)
- DKK1 (dickkopf Wnt signaling pathway inhibitor 1)
- ELOVL5 (ELOVL fatty acid elongase 5)
- NGEF (neuronal guanine nucleotide exchange factor)
- POM121 (POM121 transmembrane nucleoporin)
- POM121C (POM121 transmembrane nucleoporin C)
- RADX (RPA1 related single stranded DNA binding protein, X-linked)
- RBM14 (RNA binding motif protein 14)
- RBM4 (RNA binding motif protein 4)
- RNF41 (ring finger protein 41)
- SCYL2 (SCY1 like pseudokinase 2)
- SH3BGR (SH3 domain binding glutamate rich protein)
- STRBP (spermatid perinuclear RNA binding protein)
- TMEM91 (transmembrane protein 91)
- UBR7 (ubiquitin protein ligase E3 component n-recognin 7)
- ZBED8 (zinc finger BED-type containing 8)
- ZFYVE28 (zinc finger FYVE-type containing 28)
- ZNF12 (zinc finger protein 12)
- ZNF695 (zinc finger protein 695)
